Gene list: flg
Organism: Homo sapiens
Source: Harmonizome dataset GeneRIF Biological Term Annotations
Set type: biological term
Association: gene-biological term associations from literature-supported statements describing functions of genes
Measurement: association by literature curation
filaggrin. The protein encoded by this gene is an intermediate filament-associated protein that aggregates keratin intermediate filaments in mammalian epidermis. It is initially synthesized as a polyprotein precursor, profilaggrin (consisting of multiple filaggrin units of 324 aa each), which is localized in keratohyalin granules, and is subsequently proteolytically processed into individual functional filaggrin molecules. Mutations in this gene are associated with ichthyosis vulgaris.[provided by RefSeq, Dec 2009] (NCBI Entrez Gene Database, 2312)

Genes (6):
- SPINK5 (serine peptidase inhibitor Kazal type 5)
- FLG (filaggrin)
- IL13 (interleukin 13)
- NOX5 (NADPH oxidase 5)
- KLK7 (kallikrein related peptidase 7)
- IL10 (interleukin 10)
